L-alpha-amino acid transmembrane transport
Caenorhabditis elegans, Gene Ontology annotations

The directed movement of L-alpha-amino acid across a membrane by means of some agent such as a transporter or a pore.

Identifier: GO:1902475
Parent terms: is a amino acid transmembrane transport; is a L-amino acid transport; is a carboxylic acid transmembrane transport
Child terms with annotated genes: L-glutamate transmembrane transport (12); L-aspartate transmembrane transport (3); L-ornithine transmembrane transport (2); L-lysine transmembrane transport (2); L-cysteine transmembrane transport (1); L-arginine transmembrane transport (3); L-cystine transmembrane transport from lysosomal lumen to cytosol (1)
Aspect: biological process
Evidence codes: IEA electronic annotation

Genes annotated directly: involved in, IEA (21):
aat-3, snf-12, slc-36.4, aat-2, F13H10.3, snf-6, aat-7, slc-36.3, aat-1, aat-9, aat-6, aat-4, atgp-2, slc-36.2, snf-1, Y51F10.4, aat-8, skat-1, slc-36.1, aat-5, slc-36.5

Further genes annotated to more specific terms (18):
- ctns-1 (Cystinosin homolog)
- eat-4 (Major facilitator superfamily (MFS) profile domain-containing protein;putative vesicular glutamate transporter eat-4)
- F23F1.6 (Cationic amino acid transporter C-terminal domain-containing protein)
- glt-1 (Excitatory amino acid transporter)
- glt-3 (Putative sodium-dependent excitatory amino acid transporter glt-3)
- glt-4 (Amino acid transporter;Putative sodium-dependent excitatory amino acid transporter glt-4)
- glt-5 (Amino acid transporter)
- glt-6 (Putative sodium-dependent excitatory amino acid transporter glt-6)
- glt-7 (Amino acid transporter)
- K02F3.2 (putative calcium-binding mitochondrial carrier K02F3.2)
- laat-1 (Lysosomal amino acid transporter 1)
- mfsd-12 (Major facilitator superfamily domain-containing protein 12)
- slc-25A18.1 (Mitochondrial glutamate carrier 1)
- slc-25A18.2 (SLC (SoLute Carrier) homolog)
- slc-25A29 (Mitochondrial carnitine/acylcarnitine carrier protein CACL)
- T10F2.2 (Mitochondrial ornithine transporter 1)
- vglu-2 (Major facilitator superfamily (MFS) profile domain-containing protein)
- vglu-3 (putative vesicular glutamate transporter vglu-3)
